Set: SNU71
Species: Saccharomyces cerevisiae
Database: YeastEnrichr library GO Biological Process 2018
Set type: genes annotated to a Gene Ontology biological process

Genes (60):
- SNU13 (RNA binding protein SNU13)
- CTK1 (cyclin-dependent serine/threonine protein kinase CTK1)
- PRP9 (SF3a splicing factor complex subunit PRP9)
- NAM8 (Nam8p)
- SMX2 (mRNA splicing protein SMX2)
- WHI4 (Whi4p)
- SEN1 (DNA/RNA helicase SEN1)
- CBP2 (Cbp2p)
- CEG1 (mRNA guanylyltransferase)
- PET54 (Pet54p)
- SYF1 (mRNA splicing protein SYF1)
- BI4 (intron-encoded RNA maturase bI4)
- MAK31 (Mak31p)
- SWT21 (Swt21p)
- YHC1 (Yhc1p)
- SPT4 (transcription elongation factor SPT4)
- MSL1 (U2 snRNP complex subunit MSL1)
- SNU23 (U4/U6-U5 snRNP complex subunit SNU23)
- NPL3 (mRNA-binding protein NPL3)
- MSL5 (mRNA splicing protein MSL5)
- SMX3 (mRNA splicing protein SMX3)
- BRR2 (ATP-dependent RNA helicase BRR2)
- DRN1 (Drn1p)
- SNU114 (U5 snRNP GTPase SNU114)
- NTR2 (Ntr2p)
- NRD1 (Nrd1 complex RNA-binding subunit)
- PRP21 (Prp21p)
- BUD13 (Bud13p)
- CTR9 (Ctr9p)
- PRP18 (mRNA splicing protein PRP18)
- SPT5 (transcription elongation factor SPT5)
- SWD2 (WD-repeat containing protein SWD2)
- FKH1 (forkhead family transcription factor FKH1)
- SNT309 (Snt309p)
- CEF1 (Cef1p)
- USA1 (Usa1p)
- PRP16 (DEAH-box RNA helicase PRP16)
- RSE1 (U2 snRNP complex subunit RSE1)
- PRP4 (U4/U6-U5 snRNP complex subunit PRP4)
- CTL1 (polynucleotide 5'-phosphatase)
- ECM2 (Pre-mRNA-splicing factor ECM2)
- SME1 (mRNA splicing protein SME1)
- ABD1 (mRNA (guanine-N7)-methyltransferase)
- THO2 (Tho2p)
- SYF2 (Syf2p)
- CLF1 (Clf1p)
- PRP6 (U4/U6-U5 snRNP complex subunit PRP6)
- CDC73 (Cdc73p)
- NAB3 (Nab3p)
- BI3 (cytochrome b mRNA maturase bI3)
- PRP3 (U4/U6-U5 snRNP complex subunit PRP3)
- DIB1 (U4/U6-U5 snRNP complex subunit DIB1)
- SEN2 (tRNA splicing endonuclease subunit SEN2)
- MTF2 (Mtf2p)
- WHI3 (mRNA-binding protein WHI3)
- CWC2 (active spliceosome conformation promoter CWC2)
- RTF1 (RNA polymerase-associated protein)
- SNP1 (U1 snRNP complex subunit SNP1)
- HPR1 (Hpr1p)
- SAD1 (mRNA splicing protein SAD1)
